Compound: balanol
Species: Homo sapiens
Database: Probes & Drugs

Targets (26):
- PRKCE (protein kinase C epsilon): inhibitor; biochemical pActivity 7.7; cellular pActivity 7.31
- PRKCZ (protein kinase C zeta): inhibitor; biochemical pActivity 5.23
- GRK4 (G protein-coupled receptor kinase 4): inhibitor; biochemical pActivity 6.59
- GRK3 (G protein-coupled receptor kinase 3): inhibitor; biochemical pActivity 7.33
- GRK5 (G protein-coupled receptor kinase 5): biochemical pActivity 6.8
- PRKD3 (protein kinase D3): biochemical pActivity 8.28
- PRKG1 (protein kinase cGMP-dependent 1): cellular pActivity 8.8
- PRKCI (protein kinase C iota): biochemical pActivity 8.28
- PRKCB (protein kinase C beta): biochemical pActivity 8.28
- PRKCD (protein kinase C delta): inhibitor; biochemical pActivity 7.8; cellular pActivity 7.5
- GRK2 (G protein-coupled receptor kinase 2): inhibitor; biochemical pActivity 7.38
- PRKCQ (protein kinase C theta): biochemical pActivity 8.28
- PRKACA (protein kinase cAMP-activated catalytic subunit alpha): biochemical pActivity 8.41
- PRKAR1B (protein kinase cAMP-dependent type I regulatory subunit beta): inhibitor; biochemical pActivity 10.4
- GRK1 (G protein-coupled receptor kinase 1): inhibitor; biochemical pActivity 6.47
- GRK7 (G protein-coupled receptor kinase 7): inhibitor; biochemical pActivity 6.74
- PRKCA (protein kinase C alpha): inhibitor; biochemical pActivity 7.52; cellular pActivity 7.13
- PRKD1 (protein kinase D1): biochemical pActivity 8.28
- GRK6 (G protein-coupled receptor kinase 6): inhibitor; biochemical pActivity 6.31
- PRKCH (protein kinase C eta): inhibitor; biochemical pActivity 8.52; cellular pActivity 7.66
- PRKCG (protein kinase C gamma): biochemical pActivity 8.28
- PRKAR2A (protein kinase cAMP-dependent type II regulatory subunit alpha): inhibitor; biochemical pActivity 10.4
- PRKAR2B (protein kinase cAMP-dependent type II regulatory subunit beta): inhibitor; biochemical pActivity 10.4
- PRKACB (protein kinase cAMP-activated catalytic subunit beta): biochemical pActivity 8.36
- PRKAR1A (protein kinase cAMP-dependent type I regulatory subunit alpha): inhibitor; biochemical pActivity 10.4
- PRKACG (protein kinase cAMP-activated catalytic subunit gamma): biochemical pActivity 8.36
